Organism: Drosophila melanogaster
Source: Alliance of Genome Resources curated wild-type expression

Genes expressed here (1):
- Desi (Desiccate): (adult stage, in situ reporter)

Further genes annotated to more specific terms (1):
Obp57e

Structure: metathoracic leg tarsal taste bristle
Gustatory bristle found on the tarsal segments of the metathoracic (3rd) leg of the adult. It has a straight tip. In the female, most sensilla are organized in symmetric pairs (with two exceptions), with lateral sensilla having a counterpart on the medial side of the leg. The male sensilla appear similar to the female ones. The organization of taste sensilla is similar in all three legs with a few exceptions.
Identifier: FBbt:00111619
Synonyms: 3rd leg gustatory tarsal bristle; 3rd leg taste tarsal bristle; metathoracic leg gustatory tarsal bristle
Parent terms: is a metathoracic leg taste bristle; part of metathoracic tarsal segment
Child terms with annotated genes: metathoracic leg tarsal taste bristle 4s (1); metathoracic leg tarsal taste bristle 5b (1)
